# Renin secretion

Organism: Rattus norvegicus
Source: miEAA, KEGG mature

microRNAs (11):
rno-let-7a-5p, rno-miR-1-3p, rno-miR-150-5p, rno-miR-155-5p, rno-miR-16-5p, rno-miR-181a-5p, rno-miR-181d-3p, rno-miR-290, rno-miR-30e-5p, rno-miR-342-3p, rno-miR-499-5p
